Transcription factor: FOXQ1 (forkhead box Q1)
Species: Homo sapiens
Database: ChEA3 tissue library, skin
Content: genes co-expressed with the factor in samples of this tissue

Co-expressed genes (300):
OTUD1, CD9, RAB6A, CLDN8, ARHGEF35, PPP1R14C, STK24, KLF5, CD1A, RAB14, ID4, PCMTD1, TUFT1, LRRC1, ZNF273, MKRN1, GCH1, SIAH1, SH3BP2, GLTP, XK, DLG5, YTHDC1, BCL11B, AC025335.1,
TFAP2C, BTC, CH507-9B2.9, TSPAN13, PROM2, PDCD4, RP11-569G9.7, NPTN, RNF149, CTNNBIP1, RAB3D, AADACL2, SLC22A3, RALA, CLINT1, NPY1R, LDLRAD3, TMPRSS11GP, CD1E, CLEC2A, PPP1R2, PPP4R3A, GIPC2, ZC2HC1A, MAL2,
KIF21A, SLC22A5, RAB1A, C11orf71, PANK1, CLCN3, NMNAT3, NAP1L2, PLEKHF2, P2RY1, TUSC1, ZBTB18, ANKRD46, HIPK1, TRA2A, ZBTB43, CDC37L1, ZFAND6, POLR2M, GJA1, CA13, BPIFC, GATM, CPEB2, FAM135A,
NAB1, PHYHIPL, MAT2B, TRIT1, EPPK1, GRHL2, FBXW7, TNFRSF13C, KRT77, MEAF6, GABARAPL2, ANO1, RP11-35D5.4, FAM153A, YTHDF1, CCDC152, YTHDF2, LSM14A, IQANK1, TPRG1, PREPL, AFTPH, SLC49A4, CDC50B, ENDOU,
CLDN16, NEBL, MAP4K5, PPP6C, SPAG16, CLDND1, TET3, CLPX, BTBD16, SLC28A3, MAF, OARD1, HAL, AXIN2, USP6, ETV3, LRATD1, NDFIP2, H3-3A, GLCCI1, RAB10, SERPINB13, NECTIN4, KLRF2, OTUD7A,
CCL15-CCL14, MYLK4, PSMD5, SLC19A2, CPEB3, MYB, PLEKHA1, C1orf210, NMU, HECA, BMP7, GRIP1, RAB40B, TANC1, CSTA, MIR1199, ADRB2, SRRM1, SMIM13, MRFAP1L1, KLF11, SRSF2, KMT2E, UBE4B, MPP7,
CTD-2287O16.1, NHLH2, PEX11B, CNTD1, TTC32, MPZL3, FAM153B, UBE2E2, YPEL2, GNAI1, PERP, MAFB, MMD, PPM1B, SULT1E1, RPL23, CMIP, OCLN, VPS36, DEFB1, RMND5A, IL33, RERGL, AQP3, MTATP6P26,
BCL11A, EGR3, MYO6, ACADL, FEM1B, H3-3B, SS18L1, TMEM9B, NDUFA5, OR7E28P, DLG2, SHTN1, AC005251.3, HNRNPA1P33, NIPAL1, RALYL, SLC15A1, ZNF677, GAN, ANKRD62P1, ELMOD1, EGLN1, MTMR11, HOMER2, RAB11FIP1,
PRRG4, CNTNAP3B, RWDD4, UNC5CL, CHPT1, RIOX2, TNFRSF19, BCL6, GAL3ST4, TMEM168, FBXO3, KIF13A, LCE5A, UVSSA, RETREG1, RABL2A, TFAP2A, SMNDC1, CNOT6, NCCRP1, CTD-2290C23.1, AC002310.17, PRSS16, PCDHB4, RAB11A,
L3MBTL4, MYRFL, MTND5P26, AFF1, SMIM14, ABI1, P2RY14, ARHGAP12, KDM2B, TRAPPC6B, CLIP4, CCL14, PCYT1A, LAPTM4A, LGALSL, C5orf46, CLDN23, COIL, PLA2G4D, ACBD3, FGFR2, PRRC1, ITM2B, ZNF548, GLB1L3,
SNIP1, WIF1, LRRC75A, XG, SPRY1, MBTD1, ANGPTL5, CDX4, KLK1, TIFA, SP8, GCA, IFNLR1, GATA3, RTN1, AP1AR, ITPRID2, VBP1, LRIT2, SORD, GALNT1, TOB2, CMPK1, CUL4A, RNF11,
RP11-511I11.1, ZBTB6, KLRA1P, ATP1B1, PARD6G, MTHFD2L, ISOC1, DAPL1, CDC42SE2, FOSL2, PPP3CB, RUNDC3B, ARGLU1, SLC9C1, IKZF5, AL928654.7, ZNF418, N4BP2L1, ADTRP, IPMK, CHMP1B, GPBP1L1, TTC22, SRGAP2C, ZNF711
